Organism: Homo sapiens
Source: Enrichr library Rummagene signatures
Set type: gene sets mined from supplementary tables of open-access papers
Resource: https://rummagene.com/

Labelled up (90):
- ABL1 (ABL proto-oncogene 1, non-receptor tyrosine kinase)
- AHI1 (Abelson helper integration site 1)
- AKAP13 (A-kinase anchoring protein 13)
- APP (amyloid beta precursor protein)
- AREG (amphiregulin)
- ARF1 (ARF GTPase 1)
- ARHGEF1 (Rho guanine nucleotide exchange factor 1)
- B4GALT1 (beta-1,4-galactosyltransferase 1)
- BAMBI (BMP and activin membrane bound inhibitor)
- BCL2 (BCL2 apoptosis regulator)
- BIN1 (bridging integrator 1)
- BMAL1 (basic helix-loop-helix ARNT like 1)
- CAMK1D (calcium/calmodulin dependent protein kinase ID)
- CAPN3 (calpain 3)
- CASP8 (caspase 8)
- CCL5 (C-C motif chemokine ligand 5)
- CCNT2 (cyclin T2)
- CD24 (CD24 molecule)
- CDK5R1 (cyclin dependent kinase 5 regulatory subunit 1)
- CFLAR (CASP8 and FADD like apoptosis regulator)
- CIB1 (calcium and integrin binding 1)
- CLU (clusterin)
- CNR1 (cannabinoid receptor 1)
- CTNNBIP1 (catenin beta interacting protein 1)
- CUX1 (cut like homeobox 1)
- CXCR4 (C-X-C motif chemokine receptor 4)
- DICER1 (dicer 1, ribonuclease III)
- DLL1 (delta like canonical Notch ligand 1)
- DMPK (DM1 protein kinase)
- ENC1 (ectodermal-neural cortex 1)
- FGF9 (fibroblast growth factor 9)
- FKBP1B (FKBP prolyl isomerase 1B)
- FOS (Fos proto-oncogene, AP-1 transcription factor subunit)
- FOXP1 (forkhead box P1)
- GABPA (GA binding protein transcription factor subunit alpha)
- GATA2 (GATA binding protein 2)
- GDF11 (growth differentiation factor 11)
- GDPD5 (glycerophosphodiester phosphodiesterase domain containing 5)
- GNRH1 (gonadotropin releasing hormone 1)
- GSK3B (glycogen synthase kinase 3 beta)
- ID3 (inhibitor of DNA binding 3)
- IFRD1 (interferon related developmental regulator 1)
- IKBKB (inhibitor of nuclear factor kappa B kinase subunit beta)
- IL12A (interleukin 12A)
- IL6ST (interleukin 6 cytokine family signal transducer)
- KLF13 (KLF transcription factor 13)
- KLF4 (KLF transcription factor 4)
- L1CAM (L1 cell adhesion molecule)
- MBP (myelin basic protein)
- METRNL (meteorin like, glial cell differentiation regulator)
- NCOA3 (nuclear receptor coactivator 3)
- NEDD4L (NEDD4 like E3 ubiquitin protein ligase)
- NFKB1 (nuclear factor kappa B subunit 1)
- NPHP3 (nephrocystin 3)
- NUMBL (NUMB like endocytic adaptor protein)
- OPA1 (OPA1 mitochondrial dynamin like GTPase)
- PF4 (platelet factor 4)
- PF4V1 (platelet factor 4 variant 1)
- POFUT2 (protein O-fucosyltransferase 2)
- PTK2 (protein tyrosine kinase 2)
- RAB11A (RAB11A, member RAS oncogene family)
- RAB21 (RAB21, member RAS oncogene family)
- RAF1 (Raf-1 proto-oncogene, serine/threonine kinase)
- RAP1GAP2 (RAP1 GTPase activating protein 2)
- RBM38 (RNA binding motif protein 38)
- RIPK1 (receptor interacting serine/threonine kinase 1)
- RORA (RAR related orphan receptor A)
- SAV1 (salvador family WW domain containing protein 1)
- SEMA7A (semaphorin 7A (JohnMiltonHagen blood group))
- SKI (SKI proto-oncogene)
- SMAD3 (SMAD family member 3)
- SMAD7 (SMAD family member 7)
- SOCS5 (suppressor of cytokine signaling 5)
- SOX5 (SRY-box transcription factor 5)
- SOX6 (SRY-box transcription factor 6)
- SPOCK2 (SPARC (osteonectin), cwcv and kazal like domains proteoglycan 2)
- STK24 (serine/threonine kinase 24)
- TCF12 (transcription factor 12)
- TGIF2 (TGFB induced factor homeobox 2)
- TRIM62 (tripartite motif containing 62)
- ULK4 (unc-51 like kinase 4)
- UST (uronyl 2-sulfotransferase)
- VSIR (V-set immunoregulatory receptor)
- WDFY2 (WD repeat and FYVE domain containing 2)
- WNT3 (Wnt family member 3)
- ZBTB16 (zinc finger and BTB domain containing 16)
- ZBTB7A (zinc finger and BTB domain containing 7A)
- ZEB1 (zinc finger E-box binding homeobox 1)
- ZEB2 (zinc finger E-box binding homeobox 2)
- ZFHX3 (zinc finger homeobox 3)

Gene set: PMC6756037-41375 2019 392 MOESM8 ESM.xlsx-MBC Up And H3K27me3 In prePB PB-Unnamed 1
Study: PMC6756037
